Organism: Nakaseomyces glabratus CBS 138
Source: Gene Ontology annotations
Aspect: biological process
Evidence codes: IMP mutant phenotype

Genes annotated directly (3):
- NTH1: acts upstream of or within, IMP PMID:33356857
- ATH1 (alpha,alpha-trehalase ATH1): acts upstream of or within, IMP PMID:33146242
- SNF1 (AMP-activated serine/threonine-protein kinase catalytic subunit SNF1): acts upstream of or within, IMP PMID:8945576

GO term: trehalose catabolic process
The chemical reactions and pathways resulting in the breakdown of trehalose, a disaccharide that consists of two molecules of glucose and is isomeric with sucrose.
Identifier: GO:0005993
Synonyms: mycose catabolic process; mycose catabolism; mykose catabolic process; mykose catabolism; trehalose breakdown; trehalose catabolism
Parent terms: is a trehalose metabolic process; is a disaccharide catabolic process
